TEKT1 (Homo sapiens): relations recorded in curated interaction databases

TEKT1 interacts with BYSL (IntAct/BioGRID) [PMID 25416956, 30886144]; C1orf74 (IntAct/BioGRID) [PMID 32296183]; CCHCR1 (IntAct/BioGRID) [PMID 25416956, 29892012, 32296183]; CFAP206 (IntAct/BioGRID) [PMID 32296183]; CHD2 (IntAct/BioGRID) [PMID 25416956]; EFHC1 (IntAct/BioGRID) [PMID 32296183]; GAN (BioGRID) [PMID 26460568]; HGS (IntAct/BioGRID) [PMID 26871637, 32296183]; HNRNPH2 (IntAct/BioGRID) [PMID 25416956, 32296183]; KLHL38 (IntAct/BioGRID) [PMID 32296183]; KRT75 (IntAct/BioGRID) [PMID 32296183]; L3MBTL2 (IntAct/BioGRID) [PMID 32296183]; LGALS14 (IntAct/BioGRID) [PMID 32296183]; MID2 (IntAct/BioGRID) [PMID 32296183]; NCAPD3 (BioGRID) [PMID 25416956]; NME7 (IntAct/BioGRID) [PMID 32296183]; NTAQ1 (IntAct/BioGRID) [PMID 32296183]; NUP54 (IntAct/BioGRID) [PMID 32296183]; PRKAG1 (IntAct/BioGRID) [PMID 25416956, 32296183]; RUNX1T1 (IntAct/BioGRID) [PMID 32296183]; SDCBP (IntAct/BioGRID) [PMID 25416956]; SMARCA2 (BioGRID) [PMID 31753913]; SOX2 (BioGRID) [PMID 34732716]; TEKT4 (IntAct/BioGRID) [PMID 32296183]; TSGA10IP (IntAct/BioGRID) [PMID 32296183].
TEKT1 interacts with UBASH3A (IntAct/BioGRID) [PMID 32296183]; UNC45A (IntAct/BioGRID) [PMID 32296183]; USHBP1 (IntAct/BioGRID) [PMID 32296183]; VCL (IntAct/BioGRID) [PMID 25416956].